Organism: Homo sapiens
Source: miEAA, miRWalk GO mature

microRNAs (29):
hsa-miR-185-5p, hsa-miR-92a-3p, hsa-miR-877-3p, hsa-miR-9-5p, hsa-miR-1-3p, hsa-let-7b-5p, hsa-miR-192-5p, hsa-miR-20a-5p, hsa-miR-7-5p, hsa-miR-155-5p, hsa-miR-26b-5p, hsa-miR-215-5p, hsa-miR-223-3p, hsa-miR-324-5p, hsa-miR-124-3p, hsa-miR-18a-5p, hsa-miR-98-5p, hsa-miR-548q, hsa-miR-148b-3p, hsa-miR-96-5p, hsa-miR-615-3p, hsa-miR-30a-5p, hsa-miR-30a-3p, hsa-let-7d-5p, hsa-let-7a-5p,
hsa-miR-17-5p, hsa-miR-19a-3p, hsa-miR-335-5p, hsa-miR-132-3p

microRNA set: GO0030169 low density lipoprotein particle binding
